Organism: Macaca mulatta
Source: Gene Ontology annotations
Aspect: biological process
Evidence codes: IBA biological aspect of ancestor

Genes annotated directly (1):
- BEGAIN (brain enriched guanylate kinase associated): involved in, IBA

GO term: evoked excitatory postsynaptic potential
A process that leads to a temporary increase in postsynaptic potential due to the flow of positively charged ions into the postsynaptic cell induced by the evoked release of many vesicles of excitatory neurotransmitter at the synapse.
Identifier: GO:0098817
Parent terms: is a excitatory postsynaptic potential
